# hsa-miR-517b-3p

Organism: Homo sapiens
Source: ENCORI (starBase), predicted sites supported by Argonaute CLIP-seq

Targets (89):
- SRSF1 (serine and arginine rich splicing factor 1)
- RFK (riboflavin kinase)
- DYM (dymeclin)
- GUSB (glucuronidase beta)
- GRAMD1A (GRAM domain containing 1A)
- HOXA5 (homeobox A5)
- ISL1 (ISL LIM homeobox 1)
- PTK2B (protein tyrosine kinase 2 beta)
- SLITRK1 (SLIT and NTRK like family member 1)
- PLP2 (proteolipid protein 2)
- ZNF480 (zinc finger protein 480)
- ZNF468 (zinc finger protein 468)
- TMEM150C (transmembrane protein 150C)
- ZNF521 (zinc finger protein 521)
- SYNJ2BP (synaptojanin 2 binding protein)
- UBA52 (ubiquitin A-52 residue ribosomal protein fusion product 1)
- CDC50A (cell division cycle 50 P4-ATPase accessory subunit A)
- DIP2A (DIP2 acetate--CoA ligase A)
- RNF125 (ring finger protein 125)
- SH3TC2 (SH3 domain and tetratricopeptide repeats 2)
- CBX6 (chromobox 6)
- RPS2 (ribosomal protein S2)
- ADAM9 (ADAM metallopeptidase domain 9)
- FOXN3 (forkhead box N3)
- AMMECR1 (AMMECR nuclear protein 1)
- SMIM14 (small integral membrane protein 14)
- AL138752.2
- SLIT2 (slit guidance ligand 2)
- NFIB (nuclear factor I B)
- USP1 (ubiquitin specific peptidase 1)
- AKIRIN1 (akirin 1)
- PHF13 (PHD finger protein 13)
- RRP1B (ribosomal RNA processing 1B)
- CCDC47 (coiled-coil domain containing 47)
- KCNJ2 (potassium inwardly rectifying channel subfamily J member 2)
- CTDSPL (CTD small phosphatase like)
- NFIA (nuclear factor I A)
- GRK3 (G protein-coupled receptor kinase 3)
- ACAT1 (acetyl-CoA acetyltransferase 1)
- UCHL5 (ubiquitin C-terminal hydrolase L5)
- HNRNPU (heterogeneous nuclear ribonucleoprotein U)
- XYLT2 (xylosyltransferase 2)
- NFIC (nuclear factor I C)
- SEC11A (SEC11 homolog A, signal peptidase complex subunit)
- ALCAM (activated leukocyte cell adhesion molecule)
- UNC119B (unc-119 lipid binding chaperone B)
- EFHD2 (EF-hand domain family member D2)
- MFAP3 (microfibril associated protein 3)
- MADD (MAP kinase activating death domain)
- EPC1 (enhancer of polycomb 1)
- FOXJ3 (forkhead box J3)
- JMJD8 (jumonji domain containing 8)
- AC015813.2
- APBB2 (amyloid beta precursor protein binding family B member 2)
- PRTG (protogenin)
- DBN1 (drebrin 1)
- JPH1 (junctophilin 1)
- TULP4 (TUB like protein 4)
- JUN (Jun proto-oncogene, AP-1 transcription factor subunit)
- RYBP (RING1 and YY1 binding protein)
- ZNF562 (zinc finger protein 562)
- TNKS (tankyrase)
- ZNF107 (zinc finger protein 107)
- NCLN (nicalin)
- TNIP1 (TNFAIP3 interacting protein 1)
- IRAK1 (interleukin 1 receptor associated kinase 1)
- ARCN1 (archain 1 coat protein complex I subunit delta)
- EIF4G3 (eukaryotic translation initiation factor 4 gamma 3)
- CLIC4 (CLIC family member 4)
- ABL2 (ABL proto-oncogene 2, non-receptor tyrosine kinase)
- ABI3BP (ABI family member 3 binding protein)
- PRMT1 (protein arginine methyltransferase 1)
- CCND3 (cyclin D3)
- HELZ (helicase with zinc finger)
- NUP42 (nucleoporin 42)
- CDKN2A (cyclin dependent kinase inhibitor 2A)
- BHLHE41 (basic helix-loop-helix family member e41)
- PSMD7 (proteasome 26S subunit, non-ATPase 7)
- ATRN (attractin)
- TET3 (tet methylcytosine dioxygenase 3)
- AL513165.2
- LDLR (low density lipoprotein receptor)
- ARHGEF26 (Rho guanine nucleotide exchange factor 26)
- TOMM5 (translocase of outer mitochondrial membrane 5)
- ANKRD11 (ankyrin repeat domain 11)
- AMOTL1 (angiomotin like 1)
- PPP2R2C (protein phosphatase 2 regulatory subunit Bgamma)
- COXFA4 (cytochrome c oxidase associated subunit FA4)
- ANKRD49 (ankyrin repeat domain 49)
